embryonic Malpighian tubule Type I cell
Drosophila melanogaster, Alliance of Genome Resources curated wild-type expression

Type I cell of the embryonic Malpighian tubules.

Identifier: FBbt:00005644
Parent terms: is a embryonic specialized Malpighian tubule cell; is a Malpighian tubule Type I cell

Genes expressed here (1):
- tio (tiptop): (dorsal closure stage, immunohistochemistry) PMID:23404107; (embryonic stage 14, immunohistochemistry) PMID:23404107; 5 more
